cell division
Arabidopsis thaliana, Gene Ontology annotations

The process resulting in division and partitioning of components of a cell to form more cells; may or may not be accompanied by the physical separation of a cell into distinct, individually membrane-bounded daughter cells.

Identifier: GO:0051301
Parent terms: is a cellular process
Child terms with annotated genes: cytokinesis (102); asymmetric cell division (24); epidermal cell division (1); stem cell division (2); periclinal cell division (1); symmetric cell division (1)
Aspect: biological process
Evidence codes: IBA biological aspect of ancestor; IDA direct assay; IEA electronic annotation; IEP expression pattern; IGI genetic interaction; IMP mutant phenotype

Genes annotated directly (80):
- ABO1 (IKI3 family protein): acts upstream of or within, IMP PMID:15894610
- ACS5 (ACC synthase 5): acts upstream of or within, IMP PMID:23166504
- ACS6 (1-aminocyclopropane-1-carboxylic acid (acc) synthase 6): acts upstream of or within, IEP PMID:23166504
- ACT7 (actin 7): acts upstream of or within, IMP PMID:19304937 | involved in, IBA
- AN3 (SSXT family protein): acts upstream of or within, IMP PMID:15960617
- ANT (Integrase-type DNA-binding superfamily protein): acts upstream of or within, IMP PMID:10639184
- APC10 (anaphase promoting complex 10): acts upstream of or within, IMP PMID:21711400
- ARF10 (auxin response factor 10): acts upstream of or within, IGI with ARF16 PMID:16006581 | involved in, IEA
- ARF16 (auxin response factor 16): acts upstream of or within, IGI with ARF10 PMID:16006581 | involved in, IEA
- ARP6 (actin-related protein 6): acts upstream of or within, IMP PMID:16141450
- ASF1B (anti- silencing function 1b): acts upstream of or within, IMP PMID:21251110 | involved in, IEA
- AT1G75710 (C2H2-like zinc finger protein): acts upstream of or within, IMP PMID:34615886
- AT1G77600 (ARM repeat superfamily protein): involved in, IMP PMID:24946828
- AT3G15770 (uncharacterized protein): acts upstream of or within, IMP PMID:23166504
- AT4G32700 (MUS308 and mammalian DNA polymerase-like protein): involved in, IMP PMID:16517762
- ATE2F2 (winged-helix DNA-binding transcription factor family protein): acts upstream of or within, IMP PMID:12468727
- ATL5: acts upstream of or within, IMP PMID:19392710 | involved in, IEA
- CDC48 (cell division cycle 48): acts upstream of or within, IMP PMID:18660433
- CLE41 (CLAVATA3/ESR-RELATED 41): acts upstream of or within, IMP PMID:23166504; IMP PMID:23578929
- CLE42 (CLAVATA3/ESR-RELATED 42): acts upstream of or within, IMP PMID:20147378
- CYCA2;4 (Cyclin A2;4): acts upstream of or within, IGI with CYC3B, CYCA2;1 PMID:21772250
- DDL (SMAD/FHA domain-containing protein): acts upstream of or within, IMP PMID:16679419
- DIM1A (Ribosomal RNA adenine dimethylase family protein): acts upstream of or within, IMP PMID:22829145
- EDE1 (ENDOSPERM DEFECTIVE protein (DUF566)): acts upstream of or within, IMP PMID:19151224
- EIN2 (NRAMP metal ion transporter family protein): acts upstream of or within, IMP PMID:23166504
- ELC (Ubiquitin-conjugating enzyme/RWD-like protein): acts upstream of or within, IMP PMID:17090720
- ELO1 (Paxneb protein-like protein): acts upstream of or within, IMP PMID:15894610
- ELO3 (radical SAM domain-containing protein / GCN5-related N-acetyltransferase (GNAT) family protein): acts upstream of or within, IMP PMID:15894610
- EMB2804 (tubulin folding cofactor B): acts upstream of or within, IMP PMID:20036919
- EMB3006 (embryo defective 3006): acts upstream of or within, IMP PMID:34850467
- ERF-1 (ethylene responsive element binding factor 1): acts upstream of or within, IEP PMID:23166504
- ERF104 (ethylene response factor 104): acts upstream of or within, IEP PMID:23166504
- ERF11 (ERF domain protein 11): acts upstream of or within, IEP PMID:23166504
- ERF2 (ethylene responsive element binding factor 2): acts upstream of or within, IEP PMID:23166504
- ERF6 (ethylene responsive element binding factor 6): acts upstream of or within, IEP PMID:23166504
- ETR1 (Signal transduction histidine kinase, hybrid-type, ethylene sensor): acts upstream of or within, IMP PMID:23166504
- FAS1 (chromatin assembly factor-1 (FASCIATA1) (FAS1)): acts upstream of or within, IMP PMID:17021044
- GIF3 (GRF1-interacting factor 3): acts upstream of or within, IGI with GIF2, AN3 PMID:19648231
- GRP23: acts upstream of or within, IMP PMID:16489121
- GRV2 (DNAJ heat shock N-terminal domain-containing protein): acts upstream of or within, IMP PMID:17971043
- HAM1: acts upstream of or within, IMP PMID:21173022 | involved in, IBA
- HAM2: acts upstream of or within, IMP PMID:21173022 | involved in, IBA
- HAM3 (GRAS family transcription factor): acts upstream of or within, IMP PMID:21173022 | involved in, IBA
- HTR12 (Histone superfamily protein): acts upstream of or within, IMP PMID:21635586
- HUB1 (histone mono-ubiquitination 1): acts upstream of or within, IMP PMID:17329565
- MAP65-2 (microtubule-associated protein 65-2): acts upstream of or within, IGI with MAP65-1 PMID:22443289
- MAPKKK20 (mitogen-activated protein kinase kinase kinase 20): involved in, IMP PMID:27913741
- MKK5 (MAP kinase kinase 5): involved in, IMP PMID:27913741
- MOB1-like (Mob1/phocein family protein): involved in, IMP PMID:24201137
- MPK6 (MAP kinase 6): acts upstream of or within, IMP PMID:19832943 | involved in, IMP PMID:27913741
- MYA1 (myosin 1): acts upstream of or within, IGI with XIK PMID:19060218
- NAC071 (NAC domain containing protein 71): acts upstream of or within, IMP PMID:25182467
- OLI2 (S-adenosyl-L-methionine-dependent methyltransferases superfamily protein): acts upstream of or within, IMP PMID:19392710
- ORA47 (Integrase-type DNA-binding superfamily protein): acts upstream of or within, IEP PMID:23166504
- PFS2 (Homeodomain-like superfamily protein): acts upstream of or within, IMP PMID:15659481
- PHB3 (prohibitin 3): acts upstream of or within, IMP PMID:17883375
- PKL (chromatin remodeling factor CHD3 (PICKLE)): acts upstream of or within, IMP PMID:9204906
- PLDEPSILON (phospholipase D alpha 4): acts upstream of or within, IMP PMID:19143999
- PNT1 (mannosyltransferase family protein): acts upstream of or within, IMP PMID:15772281
- PXY (Leucine-rich repeat protein kinase family protein): acts upstream of or within, IEP PMID:23166504; IMP PMID:23578929
- QQT1 (P-loop containing nucleoside triphosphate hydrolases superfamily protein): acts upstream of or within, IMP PMID:17419841
- QQT2 (P-loop containing nucleoside triphosphate hydrolases superfamily protein): acts upstream of or within, IMP PMID:17419841
- RPL5B (ribosomal protein L5 B): acts upstream of or within, IMP PMID:19392710 | involved in, IEA
- RRTF1 (redox responsive transcription factor 1): acts upstream of or within, IEP PMID:23166504
- SGA2 (ASF1 like histone chaperone): acts upstream of or within, IMP PMID:21251110 | involved in, IEA
- SIZ1 (DNA-binding protein with MIZ/SP-RING zinc finger, PHD-finger and SAP domain-containing protein): acts upstream of or within, IMP PMID:20007967
- TCP15 (TCP family transcription factor): acts upstream of or within, IGI with TCP14 PMID:21668538
- TCTP (translationally controlled tumor protein): acts upstream of or within, IMP PMID:20736351
- TOZ (Transducin family protein / WD-40 repeat family protein): acts upstream of or within, IMP PMID:17616738
- TPS1 (trehalose-6-phosphate synthase): acts upstream of or within, IMP PMID:16553896
- TSK (tetratricopeptide repeat (TPR)-containing protein): acts upstream of or within, IMP PMID:15125773
- UBC19 (ubiquitin-conjugating enzyme19): acts upstream of or within, IEP PMID:12427990
- UBP15 (ubiquitin-specific protease 15): acts upstream of or within, IMP PMID:18485060 | involved in, IEA
- UBP16 (ubiquitin-specific protease 16): acts upstream of or within, IGI with UBP15 PMID:18485060 | involved in, IEA
- VIM1 (Zinc finger (C3HC4-type RING finger) family protein): acts upstream of or within, IDA PMID:17892444
- WOX14 (WUSCHEL related homeobox 14): acts upstream of or within, IMP PMID:23578929
- WOX4 (WUSCHEL related homeobox 4): acts upstream of or within, IEP PMID:23166504; IMP PMID:23578929 | involved in, IEA
- XIK (myosin family protein with Dil): acts upstream of or within, IGI with MYA1 PMID:19060218
- XRN4 (exoribonuclease 4): acts upstream of or within, IMP PMID:23166504
- XTH19 (xyloglucan endotransglucosylase/hydrolase 19): acts upstream of or within, IMP PMID:25182467

Genes annotated directly: involved in, IEA (10):
- AT1G07270 (Cell division control, Cdc6)
- AT2G24970 (spindle/kinetochore-associated protein)
- AT3G55860 (uncharacterized protein)
- AT3G60660 (spindle/kinetochore-associated-like protein)
- CDC6 (cell division control 6)
- MINE1 (homologue of bacterial MinE 1)
- MURE (ALBINO OR PALE-GREEN 13)
- UBP17 (ubiquitin-specific protease 17)
- UBP18 (ubiquitin-specific protease 18)
- UBP19 (ubiquitin-specific protease 19)

Genes annotated directly: involved in, IBA (6):
- APC6 (anaphase promoting complex 6)
- APC7 (tetratricopeptide repeat (TPR)-containing protein)
- APC8 (anaphase-promoting complex subunit 8)
- CDC27a (Tetratricopeptide repeat (TPR)-like superfamily protein)
- FTSZ1-1 (homolog of bacterial cytokinesis Z-ring protein FTSZ 1-1)
- HBT (CDC27 family protein)

Shown not to apply (1):
- MAP18 (microtubule-associated protein 18): involved in, IMP PMID:17337629

Further genes annotated to more specific terms (124):
- TSO1 (Tesmin/TSO1-like CXC domain-containing protein)
- CLUB (CLUB)
- AT5G61040 (uncharacterized protein)
- AT5G19390 (Rho GTPase activation protein (RhoGAP) with PH domain-containing protein)
- AT2G01210 (Leucine-rich repeat protein kinase family protein)
- VPS9A (Vacuolar sorting protein 9 (VPS9) domain-containing protein)
- SCR (GRAS family transcription factor)
- MGP (C2H2 and C2HC zinc fingers superfamily protein)
- FASS (tonneau 2 (TON2))
- TPLATE (ARM repeat superfamily protein)
- AT2G28620 (P-loop containing nucleoside triphosphate hydrolases superfamily protein)
- FU (kinase family with ARM repeat domain-containing protein)
- EXO70A1 (exocyst subunit exo70 family protein A1)
- CSLB02 (cellulose synthase-like B)
- MYB22 (myb domain protein 22)
- HSFB4 (heat shock transcription factor B4)
- CESA9 (cellulose synthase A9)
- CSLE1 (cellulose synthase like E1)
- CSLD4 (cellulose synthase like D4)
- FEZ (NAC (No Apical Meristem) domain transcriptional regulator superfamily protein)
- AT5G13260 (myosin)
- SHR (GRAS family transcription factor)
- CESA1 (cellulose synthase 1)
- ETO1 (tetratricopeptide repeat (TPR)-containing protein)
- CSLD1 (cellulose synthase-like D1)
- AT4G25070 (caldesmon-like protein)
- IRX1 (cellulose synthase family protein)
- TUBG1 (gamma-tubulin)
- IRX3 (Cellulose synthase family protein)
- VAMP721 (vesicle-associated membrane protein 721)
- GN (sec7 domain-containing protein)
- CSLB06 (cellulose synthase-like B6)
- IDD4 (indeterminate(ID)-domain 4)
- KEU (Sec1/munc18-like (SM) proteins superfamily)
- RBR1 (retinoblastoma-related 1)
- RAB11c (RAB GTPase 11C)
- AT5G10890 (myosin heavy chain-like protein)
- AT3G09730 (POLAR LOCALIZATION DURING ASYMMETRIC DIVISION AND protein)
- AT1G25320 (Leucine-rich repeat protein kinase family protein)
- AT2G41670 (P-loop containing nucleoside triphosphate hydrolases superfamily protein)
- JKD (C2H2-like zinc finger protein)
- CSLG3 (cellulose synthase like G3)
- CSI1 (binding protein)
- DRP5A (Dynamin related protein 5A)
- MET1 (methyltransferase 1)
- BASL (breaking of asymmetry in the stomatal lineage)
- REN1 (Rho GTPase activation protein (RhoGAP) with PH domain-containing protein)
- NEDD1 (Transducin/WD40 repeat-like superfamily protein)
- AT1G76670 (Nucleotide-sugar transporter family protein)
- PHIP1 (phragmoplastin interacting protein 1)
- AT4G08630 (fas-binding factor-like protein)
- MYB88 (myb domain protein 88)
- TRM8 (GPI-anchored adhesin-like protein)
- POK2 (phragmoplast orienting kinesin 2)
- RANGAP1 (RAN GTPase activating protein 1)
- CESA2 (cellulose synthase A2)
- NUC (C2H2-like zinc finger protein)
- AT1G33940 (Serine/Threonine-kinase ULK4-like protein)
- CSLD5 (cellulose synthase-like D5)
- AT3G48860 (coiled-coil protein)
- POK1 (phragmoplast orienting kinesin 1)
- CSLG2 (cellulose synthase like G2)
- RPS13A (ribosomal protein S13A)
- AT4G31805 (WRKY family transcription factor)
- DL1 (dynamin-like protein)
- MYB100 (myb domain protein 100)
- RGA1 (GRAS family transcription factor family protein)
- ATN (cyclin family)
- AT5G08010 (uncharacterized protein)
- LNO1 (Nuclear pore complex protein)
- TRM7 (GPI-anchored adhesin-like protein)
- AT2G38070 (LOW protein: UPF0503-like protein, putative (DUF740))
- CSLG1 (cellulose synthase like G1)
- AT5G12150 (Rho GTPase activation protein (RhoGAP) with PH domain-containing protein)
- SCD1 (stomatal cytokinesis defective / SCD1 protein (SCD1))
- CSLD3 (cellulose synthase-like D3)
- CESA5 (cellulose synthase 5)
- CPI1 (cyclopropyl isomerase)
- AT3G20150 (Kinesin motor family protein)
- CSLD6 (cellulose synthase-like D6)
- AT3G56370 (Leucine-rich repeat protein kinase family protein)
- DCL1 (dicer-like 1)
- KINESIN-12B (phragmoplast-associated kinesin-related protein)
- CESA10 (cellulose synthase A catalytic subunit 3 UDP-forming-like protein)
- ESP
- SNAP33 (soluble N-ethylmaleimide-sensitive factor adaptor protein 33)
- TMM (Leucine-rich repeat (LRR) family protein)
- GAI (GRAS family transcription factor family protein)
- GCP2 (gamma-tubulin complex protein 2)
- ABP1 (endoplasmic reticulum auxin binding protein 1)
- CSLB03 (cellulose synthase-like B3)
- MOR1 (ARM repeat superfamily protein)
- CEV1 (Cellulose synthase family protein)
- TON1A (tonneau family protein)
- AT5G23700 (coiled-coil protein)
- PAKRP1 (phragmoplast-associated kinesin-related protein 1)
- CSLB01 (cellulose synthase-like B1)
- HIK (ATP binding microtubule motor family protein)
- NPSN11 (Putative plant snare 11)
- PLE (Microtubule associated protein (MAP65/ASE1) family protein)
- CDC2 (cell division control 2)
- SAR1
- TON1B (tonneau 1b (TON1b))
- TES (ATP binding microtubule motor family protein)
- TRM6 (serine-rich adhesin for platelets-like protein)
- FLP (Duplicated homeodomain-like superfamily protein)
- AT4G34660 (SH3 domain-containing protein)
- AT1G66830 (Leucine-rich repeat protein kinase family protein)
- TRS120 (TRS120)
- ATCSLB05 (Cellulose synthase family protein)
- MAP65-1 (microtubule-associated proteins 65-1)
- AS1 (myb-like HTH transcriptional regulator family protein)
- CSLB04 (cellulose synthase-like B4)
- KAC1 (kinesin like protein for actin based chloroplast movement 1)
- AT5G18700 (kinase family with ARM repeat domain-containing protein)
- CSLD2 (cellulose-synthase like D2)
- CESA4 (cellulose synthase A4)
- AT1G14580 (C2H2-like zinc finger protein)
- MKK6 (MAP kinase kinase 6)
- PLP3b (thioredoxin domain PLP3B-like protein)
- CMT3 (chromomethylase 3)
- CESA6 (cellulose synthase 6)
- AUG2 (HAUS augmin-like complex subunit)
- MPK4 (MAP kinase 4)
